INTS11 (integrator complex subunit 11) (part 8 of 10)
Homo sapiens, GTRD 20.06

Method: at least one ChIP-seq meta-cluster of the factor in the promoter, -1000 to +100 bp from the transcription start site

Bound genes, continued:
ENSG00000240006, MCL1, NACA2, NFE2L3, RAET1E-AS1, PCCB, REL-DT, ENSG00000259319, MIR5684, EPB41L1, AC026471.4, DNASE2, ENSG00000267648, LINC01968, CAMK1, NAV2-AS4, ENSG00000249486, DNAJB8-AS1, ENSG00000224944, ENSG00000236751, KIF5C, CYB5R5, KLF10, ACTB, ENSG00000266302,
SPTLC3, CT45A1, SF3A1, MUC19, ING1, CLTA, BMP5, HMGCR, LOC100129616, ZMIZ1-AS1, HMGN2P22, Z99916.3, UBL4A, HNRNPAB, RNVU1-2, ENSG00000145075, TEX19, ENSG00000242073, GATD1, CCDC163, TFRC, RBM5, MACIR, ENSG00000229520, LCN6,
HADHB, BICDL2, ENSG00000215440, ENSG00000131982, PITPNA-AS1, ENSG00000267047, ENSG00000236714, DMAC2, NLRP12, ENSG00000279344, COSMOC, ENSG00000260976, CCDC97, ENSG00000273106, NEK7, AC007405.3, RNU7-136P, ENSG00000275527, CGRRF1, ZC3HC1, UNC5C, DPY19L2, LINGO1-AS1, LINC01629, ZDHHC14,
LRWD1, LGALS2, NDST3, ENSG00000213082, LOC105372705, CDS2, SLC38A12, ENSG00000262222, TRPM1, PTCD1, GALNTL5, RBM12B-DT, TOMM70, ERN2, ENSG00000215448, NECAB1, RAB5A, OGT, CRB1, AC021594.2, ENSG00000281325, TRIM2, ENSG00000178081, PNMA8C, YBX1,
CSRP1, EXOC1, AC078883.2, RSBN1L, LCDR, TRIP4, ENSG00000258017, SMIM29, ACVR1, ENSG00000229672, NDUFB4, ONECUT1, SERAC1, ENSG00000251396, ARIH2, MRPL48, CTDSPL2, CDON, TLCD3A, AL020996.1, CDK20, ENSG00000260742, SF3A3, LINC01471, ENSG00000226840,
ZC3HAV1L, AL357140.2, TLX2, ACACB, AK8, TMEM121B, PATZ1, DBI, CKLF, MIR1-1, ELOVL4, NAMPT, BCL6, RAB18, AC093702.1, KCNQ3, GNAI2, MIR5009, LOC124902860, RITA1, DPEP2, ZBTB49, COX7C, LINC02739, TP53I13,
MECR, ENSG00000196295, FBLN7, FGD3, AL049840.5, FIG4, MINPP1, ENSG00000230992, NAP1L4, SOCS7, AHCYL2, ENSG00000249650, HOXA5, NDUFAB1P1, AL732437.1, ENSG00000217862, ENSG00000260657, DHX33, MAST1, ENSG00000249774, GPR4, RNU12, TMEM198B, SLC25A2, USP17L24,
C1QL1P1, SPATA2L, MED13L, AMDHD2, RPL37A, MLXIP, EPB41L5, SAMD5, GXYLT1, ZNF775-AS1, IGFBP6, LOC400347, CASTOR2, ENSG00000205794, SNU13, TENM3, CSNK2A1, TRMT10BP1, C1orf210, NRP2, SEPTIN6, BRWD1P3, FLNC, ENSG00000261215, TNFRSF25,
UBE2H, NCAPD3, NEK11, ENSG00000266227, CKAP2-DT, RPL13P, ENSG00000265356, SLC25A27, GALNT13, AC092119.2, PIGZ, C2orf78, CNN2, CENPH, PLCE1, ZNF503, SPSB4, IRAG2, LINC02679, ENSG00000236408, BBS10, GEMIN4, ENSG00000244213, STC1, CNIH3-AS2,
NEDD1, HHIP, SATB2, ENSG00000255111, SNORA73A, STAC3, PGLS-DT, SOX5-AS1, ZDHHC3, NMRAL1, MRPL21, DGLUCY, C19orf44, TLL2, SNORD36C, LINC01303, TWIST1, LOC105377329, LINC00365, TRAPPC5, AC084864.1, RNU6-682P, AP003900.1, WDTC1, R3HDML,
LINC01307, PPRC1, ANTKMT, SNHG7, PADI4, SCYL2, ENSG00000256248, PDXP-DT, AL157688.1, ENSG00000279959, GLIPR1L1, ENSG00000254140, AC002128.1, TICAM1, NAGS, DNAAF19, C17orf67, POR, RHEB, MBTPS1, ENSG00000282827, ENSG00000270957, ZNF106, ENSG00000270593, UGGT2,
FGGY, GJC2, AC099344.2, STAU2, ENSG00000238249, GDPGP1, ENSG00000279617, ENSG00000227382, AK5, EIF4G2, SNORD1C, ZNF581, ENSG00000261702, LOC124906209, NCS1, CEP170B, TSTD3, INAFM1, FOLR3P1, AP5M1, LINC02798, MAGI2, RGMB-AS1, CST9, LINC03234,
CARD19, ENSG00000283142, AC007950.2, H1-2, CPNE6, HNRNPF, CORO7, SOST, HSD17B10, TRBV23-1, OXCT2, SLC25A51P4, ENSG00000265690, ENSG00000258790, RAB8B, H4C3, APOBEC3G, LINC02753, PKN3, ZPR1, MRPL10, FAABTP, MYO10, SLC9B2, IRAK1BP1,
OR7C2, CIMIP2B, AC090587.2, ENSG00000267352, RBMXL2, RPL23AP15, AC005280.1, MIR4655, ENSG00000283196, COX18, POU3F1, CFAP58-DT, SULF2, REEP4, PLD1, STRADA, RNU4-54P, PPP1R1C, DUSP8, ZSWIM6, MT-ND4L, WIF1, LAPTM4A, FOXD1, EGLN3,
TRANK1, TTLL1, TMEM78, MTARC1, LAMP3, PIK3CD-AS2, ACRBP, NT5C3B, DIS3L, SEC24B, ENSG00000260874, ANO4, SEC23B, PIEZO1, RPSAP31, LOC105372969, FGF3, ST13, AC005746.2, AL645924.1, ENSG00000247735, PGAP4, SYT11, Z97653.1, SMO,
SCN5A, AC093732.1, APOOL, DUSP10, CLMP, ZC3H4, LOC124900360, SAMD4B, KBTBD7, PET100, CCDC141, XRCC4, AC020934.2, LRRC73, AC132217.1, KCNS3, PEX12, ENSG00000269516, TMEM154, CHLSN, EXOC3L1, DEPP1, CLEC2D, CHCHD10, GTF2H1,
DENND2B, ZNF738, CCDC25, DDERMMAL, LYSMD2, ENSG00000283332, PHF2, ENSG00000270754, KCND1, PIP5K1A, AGPAT5, LOC124900370, EXOSC8, PSMB8, DACT1, LST1, ZNF543, ENSG00000232161, SFSWAP, MPHOSPH10P1, AL356019.1, ENSG00000228146, ROCK2, AC087612.1, CYP2J2,
EFCC1, TOB1, ENSG00000258375, OR2L13, AC108488.1, GALNT9, MTFP1, ARID5A, ATP2A3, DSE, TMEM268, G6PD, MED12, ENSG00000215006, PHF21A, LOC442497, ENSG00000266527, SYVN1, AC020897.1, RPAIN, CHCHD3, ACTG1P25, PGAP3, LBX2-AS1, BANF1,
CLDN1, KLF7, ENSG00000229534, ENSG00000273046, HCCS-DT, SPOCK1, GDA, GPR79P, JCAD, RNA5SP205, ZFP36L1, SCMH1-DT, AC027277.2, MARCHF8, AC090791.1, KCTD9, DOCK7-DT, SULT2B1, KICS2, NCF4, AL117348.1, SHKBP1, ADAMTS20, LINC01902, GIGYF1,
MELTF-AS1, SYNJ2BP-COX16, AC093010.2, CRB3, MORC3, BRD2, C21orf58, RIC8A, CDAN1, MIR23A, CKB, CYKILR, PRKCD, CEP250, RPL8P5, ENSG00000236636, SMARCA4, DOK3, ZNF875, HSPE1, AC092574.2, OVCA2, KATNBL1, NET1, MORN5,
LOC101060000, AC129507.3, KCNK15, ENSG00000271196, CD82, PNISR, ZCCHC24, FCHSD1, NT5DC3, EIF4H, SLC12A9, ENSG00000215452, ENSG00000283249, IL32, MIR5700, MCEE, TMEM161B, C2orf15, ZNF28, CCDC196, VPS13B, DHRS13, ALDOA, CHCHD5, RRP9,
ENSG00000233109, CBARP, NDNF, H2BC8, LRRC28, RCC1L, SLC52A1, AL645941.1, IL34, RMP24, HM13-AS1, ENSG00000124593, JMJD1C, DIRAS2, IGSF3, NOP9, ENSG00000189145, ENSG00000200867, AC123595.2, AC092807.3, IQSEC3, USP48, CATSPER2, MIR3169, ENSG00000282975,
NUDCD3, CDK5RAP2, ENSG00000257404, ENSG00000254719, MYCNOS, C14orf132, FKRP, STK32B, BID, CD37, PEX2, LOC105372068, PPP1R1A, DIAPH2, MARCKS, LINC02863, PCBD1, ASCL5, TRIM26BP, GCAT, LINC03235, ENSG00000280104, AKAP19, RPL30, JAK1,
ENSG00000256450, RNASEH1P1, KATNIP, TCF12, GABBR1, DDX24, PSKH1, AC012313.7, MCU, LOC124900188, ENSG00000279557, AL391834.2, GSN, LEF1, CD6, ATP6V1H, LOC100507384, COASY, ENSG00000280649, RNF122, CUEDC2, AP001458.1, SPINK4, LPCAT4, AC246785.3,
NPRL2, MRGPRF, DUXAP1, ENSG00000111780, ACTR3, RNF212B, CYP51A1-AS1, C19orf67, ENSG00000245750, CYP4F8, ENSG00000261420, ENSG00000234336, RAC1, ENSG00000224078, YTHDF1, NDUFA2, ENSG00000280288, RNA5SP88, SPC25, CBLL1-AS1, ZNF644, ZNF215, HIPK1-AS1, ZNF652, TMEM62,
ENSG00000250222, TXNDC15, NBEA, AC009318.3, PFAS, VIM2P, AC005618.2, MINAR1, KRTAP10-1, SLC27A3, GTF3A, MYLK3, DDX59-AS1, STAG3L4, PPP1R14C, CXADR, ENSG00000229582, LOC105370047, ENSG00000272888, ENSG00000232412, DAB1, C19orf53, SUGCT, ARMCX5, YBX1P7,
DUSP12, FHIP1A, ZNF691, ENSG00000260285, FOXS1, CCL19, OSTF1, MIR762HG, AP001189.3, AL162713.1, AC233728.1, AL022322.1, SYCE2, ENSG00000213232, ENSG00000223353, SMARCD3, ENSG00000257327, NUDT10, NAAA, HORMAD2, RAD18, TRPC5, AP001453.1, ENSG00000242507, RN7SL105P,
PNO1, MUC4, ZNF366, RBBP8, AC005586.2, AL357054.3, CPVL, ENSG00000260057, LOC101927588, ZNF566, CYP4F33P, KRT24, IFNAR2, ZBED5-AS1, LOC124904137, N4BP2L1, DIO3, GSTCD, PEG10, THUMPD3-AS1, ENSG00000233058, MLF1, SERPING1, FBXL20, C4orf36,
PORCN, MARCHF6-DT, AC010425.1, UBOX5, H3C9P, ENSG00000233509, OR7E47P, ENSG00000256737, ENSG00000258718, AC010271.2, DNMT1, MARCHF5, H1-4, ENSG00000266673, RETREG1, CMTM6, AC134312.3, ENSG00000259827, ENSG00000227573, AC008494.3, MBL1P, RNA5SP243, R3HDM2, TRIP12, FAF2,
AC097382.1, B3GAT3, CCDC92, FAM24B, TEX55, SPSB3, HELT, ENSG00000282502, NMUR1, LDLRAD4, LOC100422622, IFITM1, PPIL2, QRICH2, ZXDC, PSENEN, RAPGEF4-AS1, CDR2-DT, YWHAZ, RDUR, ELOVL3, RPL18AP2, NAA15, ASPHD1, SCHLAP1,
DCAF17, ENSG00000253133, TZMP1, HTR7P1, MIR4519, RAB3C, NDUFV1-DT, CFAP58, PTPRK, PILRA, PSME4, CFAP46, CGB7, LBHD1, MICB, ENSG00000158482, DHX16, NDUFB11, SLC22A2, CSDE1, ENSG00000258387, HOXA4, ZNF384, CATSPERE, NEK8,
R3HDML-AS1, ENSG00000250848, PPIC, TIPRL, ENSG00000224680, AC010504.1, SLC39A13-AS1, ENSG00000277718, SSBP1, ENSG00000118976, GMEB1, P2RX6, CLHC1, AC092666.1, RNU5B-1, EIF2B1, NCBP2, INTS8, LRRC8C-DT, MAP2K7, MIR219B, ENSG00000213783, ADORA2A, KIF21B, ZNF44,
MIR6777, BMPER, IRAK1, PCBP2, HSPA12A-AS1, LINC03017, ZNF562, DYNC1LI2, CTTN, HMGCLL1, CSTPP1, MVK, RPL39, LINC03057, RNA5SP67, ENSG00000267477, ENSG00000224604, PPP1R1B, ZDHHC22, PLXNB1, ADAMTS7P4, SPATA2, ZNF526, TOM1L1, LMX1B,
NDUFAB1, ZNF18, GSTO1, LOC124902940, ENSG00000282840, ENSG00000220585, FOXL1, SPNS2, ENSG00000250115, MEOX1, PLEKHA7, BPIFB6, GOLT1B, AC130895.1, ENSG00000244265, ENSG00000277119, ERVFRD-1, WDR82, SPP1, LOC100287808, CROCCP2, RPS2P57, ARHGAP31-AS1, CA5BP1, ENSG00000238132,
LTBP4, DRC5, ST6GALNAC4, CABYR, KRT10-AS1, RNU7-194P, PDCD6IPP2, SBNO2, RNU6-883P, GPR37L1, BATF, GRM7, ENSG00000228350, AC025178.1, LINC02742, VPS50, LOC124904582, ENSG00000234515, DAND5, TM2D2, LINC02363, PCP4L1, TECRL, TANK, KRT18P58,
ENSG00000225234, MIR3918, TCTN2, FAM239A, TAMM41, LOH12CR2, PABPC1, ENSG00000266202, UBQLN1, C1orf53, ENSG00000231916, ENSG00000279824, EDEM3, RPL23AP7, SYNDIG1L, PPP2R5B, ENSG00000272677, MIR4690, LINC02018, ENSG00000259577, ENSG00000270799, C1QBP, TMC1, FAM9A, LRSAM1,
LINC02507, NSMCE1-DT, HRK, SHANK2, KIF4B, SCAI, ZNF79, CSTF2T, ADGRF3, FAM234A, MSMO1, STX4, LINC01433, COL24A1, SLC25A4, RPL17P39, DNAJB2, CTCFL, RSRC1, RPL27A, ZNF613, ENSG00000279021, HIBCH, EMC8, TBC1D28,
KLHDC8B, PISD, DENND6A, ENSG00000238150, ENSG00000225745, SAXO5, IQCN, PTPRM, TIPE3, TP53INP2, MCM4, FOXQ1, TNFRSF10D, BIN1, AC069285.2, STAU2-AS1, ENSG00000232101, IAH1, TXNRD3, ENSG00000214560, HOXD11, SPTBN4, EVA1A, LOC100420683, SNAPC4,
CT62, UPP2, CRYBG3, SYS1, BCKDHA, TBL3, PABIR2, PIN1-DT, LSAMP, ENSG00000251015, WDR97, LOC124904535, ELAC2, SPA17, KLHL8, RN7SL244P, LURAP1L-AS1, NLRP3, AC016722.3, RNU6-492P, DLX4, ENSG00000236957, LOC124904154, ENSG00000255835, TXNRD1-AS1,
LILRA1, TRBJ2-5, LNPEP, GATD1-DT, CPEB4, NFE4, SAT1, ZNF689, OTX1, OSBPL10, OPRK1, NDUFV1, KLHL25P1, RABIF, CHML, ENSG00000204196, ENSG00000275468, NASP, MRPL23, MEG3, LIG3, CCDC187, SORL1, MPZ, TBKBP1,
PWP2, BPTF, CDK4, AL499627.1, ZNF749, ATG4A, LOC124906379, GPR35, ANKRD35, ENSG00000267082, CABP1-DT, WNT7A, AP001496.1, LOC124901409, CEBPD, AL160291.1, GALNT18, PSMA8, LOC107984851, AC022706.1, FMN1, ENSG00000268858, HMGN1, FARS2, PYCR2,
ARHGAP19, EVPLL, ENSG00000235051, PLPP1, GPR155, ENSG00000267472, SAMD15, SDCBP, EIF1AD, GAP43, CDHR3, TCTN1, CLN8, AC127537.1, ENSG00000218676, H3C10, LOC124904634, SHMT1, BX323046.1, RTTN, SMARCAD1, RBMS1, AC002094.4, SNRNP35, DLD,
DRC11L, PCBP2-OT1, PCED1A, CH25H, SCAND3, ADD2, Telomerase-vert, CELSR1, ENSG00000227004, NDUFS7, MIR5186, CLCN6, SNORD46, MSN, AC097641.2, ENSG00000235804, PARP2, TMEM147, ERG28, ACSF2, ENSG00000259788, ATXN7L1, ENSG00000277013, ENSG00000266891, MAPK9,
ENSG00000238021, SCARNA16, ENSG00000278499, SMIM2-AS1, CHSY3, RUFY3, AC119403.1, TENT5A, LYAR, EPS15L1, ID1, AC001226.1, ENSG00000271900, MYORG, EMB, ZCCHC7, MIR4664, DUS2, TSPEAR-AS1, MIR2052HG, SNX12, NRAS, RAD51C, LOC400622, PCMTD1,
AL359711.2, AC097532.2, AL031709.1, KAT2A, ADCK5, TATDN2, C11orf21, MIR4449, NOP10, NR1I2, VPS51P1, NCK1-DT, ATXN8OS, NOTUM, GNAT1, GNA12, LINC01494, HPD, MSH5-SAPCD1, LOC124905349, BRD10, TLE2, TTLL6, NUCLEOLIN, RPUSD1,
ENSG00000256594, DDI2, FOXI2, TMEM44, NPBWR2, DCP1A, MTCL2, SYNJ1, AXIN2, CFAP99, ENSG00000250762, ENSG00000235036, ZNF80, ACSL4, ATXN1L, CEBPA-DT, ZNF74, UCHL3, ZNRF3, RTCB, MIR4799, TRIM38, KCTD6, AC079598.1, ENSG00000253660,
ERCC6L2, AC138904.3, NBPF9, SEMA6A-AS2, ENSG00000272384, ENSG00000254732, SYNE1, AL357172.1, RTEL1, ZSCAN30, SEPTIN12, HOXB4, MAP3K14, KC877392.1, EGR1, PLAC9, FAR2-AS1, CELP, MST1R, ZNF890P, HAAO, TYW1B, ENSG00000227702, CTAGE7P, RNU6-470P,
ENSG00000272259, ARHGAP33, PARK7, LOC101927727, NTN5, TRPC1, RASD2, LOC105377489, AC112176.1, LDC1P, ENSG00000236519, PARP9, ENSG00000263082, NDUFAF7, PLCD3, PYCR3, GFAP, FOSL1, TICRR, PGAM1, AC024337.2, ENSG00000233225, ZNF692, ZCCHC17, ENSG00000270764,
SLC34A1, CAV1, HTR3A, HMGB3P4, MIR941-2, ENSG00000258186, AMN1-AS1, IDI1, PCAT7, SMIM1, CTF2P, AL035701.1, TLX1, NSUN6, AC087392.5, OR6U2P, AC005696.2, TUBA1A, ENSG00000276570, GMDS-DT, ENSG00000198948, CCNYL7, MIR589, HNRNPA2B1, STKLD1,
ENSG00000257954, OR2L1P, CNDP1, SPAG16, AC009318.4, LCN2, MELK, MRPS9-AS2, MIR346, B4GALT6, DPF3, TIMP3, DYSF, CEP55, TSN, EFCAB10-AS1, LRR1, AC015878.2, YBX1P4, ENSG00000229259, WDR54, DOLPP1, LACTB, ZKSCAN1, ENSG00000259285,
PLEKHA4, FARP1, ENSG00000232230, AC005837.4, TRAJ2, C2orf76, ENSG00000229462, RASGRF2, LINC00489, OVOL1, RAD51-AS1, ZNF831, TNFRSF12A, RNA5SP340, CD72, SCAF1, MED28, MRPS9, C22orf23, SAAL1, VPS4B, ENSG00000257433, TMEM101, ELAVL1, FBXO44,
EFCAB6-DT, RELB, HMSD, CCDC88A, ANXA7, MSANTD2-AS1, COL15A1, NR2F1-AS1, LINC02716, TEX54, WDR64, SPATA7, GEN1, PSAT1, OR1A1, LARP6, ENSG00000228507, CCT2, AKAP8, RXYLT1, KLHDC3, USP18, XRRA1, WFDC10B, LAMA4,
LIPH, YPEL5, ENSG00000259275, PRRG4, ENSG00000258982, MIR6080, DHRS4L2, ENSG00000227468, ENSG00000275294, RHCE, ATF4, CTBP1, ENSG00000272269, METTL14-DT, AC016876.3, SLC25A37, KCNF1, SNORD45C, PSEN1, BNIPL, MANEA, LOC124903615, DRAP1, MAST2, AC008667.1,
ENSG00000248955, MCM3AP, AC087623.1, MYH9-DT, MITD1, ADAMTS6, ENSG00000267185, AKAP1, ARL6IP4, C8orf33, LOC124904917, PITPNM3, ENSG00000268729, PLEKHG6, MIR26A1, ENSG00000280265, CETP, MIR6881, PLCB2, ENSG00000250082, KLHL34, RNA5SP323, ENSG00000259467, BX088723.1, LINC00240,
ENSG00000279393, SNORA32, AC016949.1, ENSG00000242387, NCOA7, DDIT3, SLC15A4, SDF2L1, SRP72, ENSG00000249540, ENSG00000258691, SYT5, CDK18, ARIH1, SEM1, ATRX, AL365295.1, PRXL2B, EML4-AS1, MACF1, ENSG00000270775, AC024681.2, NECAP1, HABP2, ATAD2,
SCARF1, WDR93, TXNL4B, ZHX1, XPA, CLN5, SNTG1, ENSG00000274396, LINC02172, RCAN1, RPL37A-DT, ENSG00000256482, LOC124907890, ENSG00000266086, DDHD2, HTR6, SAMD8, RNU6-875P, OR52L2P, MIR4251, UTP18, MDM4, PAQR9, BRK1, AC106874.1,
BOLA2P2, ZNF561-AS1, ENSG00000268510, PPP2R2B, RNA5SP19, ENAH, TUNAR, LINC02990, CREB3, CHD5, CLK2, SEMA6C, LINC00868, FAAH2, AC010745.4, SERTAD1, MALL, DUBR, GPRC5D-AS1, AC104051.1, MIR1284, TCIM, RN7SL510P, ZNF274, SPDL1,
ENSG00000258445, STK17B, SMIM32, ZNF256, ZSCAN12, TRNT1, CERKL, MTREX, KLHL24, PPP3CB-AS1, MIR3621, CHMP1B, AL449423.1, ATOH1, FNDC10, RAD23B, ANAPC11, CD59, NFATC3, UBE2I, AP1S1, NSRP1, ENSG00000204429, PIM2, ENSG00000260170,
LINC02746, AC093248.1, ENSG00000254294, LOC124900538, C1orf74, ZNF467, TIMP1, ITSN2, DNMT3L, EN2, MOGAT1, ENSG00000188365, ENSG00000276385, HPGDS, PLAGL1, CRIP1, C10orf105, MIR1-1HG, ENSG00000227518, EPC2, ENSG00000280168, ARSG, PKD1L1, AL354811.1, NELFCD,
ZFP28-DT, GAMT, OSR1, ENSG00000167494, TAOK2, APLN, RIIAD1, NKRF, ZNF169, PHLPP2, ARHGAP23, SEPTIN4, P4HA2, SCN3A, ENSG00000248861, RWDD2A, AL589765.4, MIR211, TAF6L, LINC03106, AP001363.2, ENSG00000280351, AC099567.1, CKAP2L, MIR3943,
FAUP3, ENSG00000259404, MRPL18, MTMR1, RNU6-1227P, SIRT6, ENSG00000262001, KCNC4-DT, CYP2S1, AC100778.2, USP8, GPAM, DAB1-AS1, ENSG00000227747, PIGS, HPSE2, LOC100129847, SLC7A9, CENPE, PSMB9, MACC1-OT1, MOB1A, AL139287.1, RASA2, RELL1,
RIOK1, SHC2, CTNNA1, TEC, LOC122526780, SNCG, ENSG00000277349, NSUN5, PRDX6, ENSG00000270982, IDNK, PTPRF, COX11, NDUFS2, ENSG00000223349, VIPR2, PNMA6E, TRIM51, ENSG00000225333, SIGIRR, NES, SAP130, SH3KBP1, MDM2, ENSG00000269026,
NME2, PDIA2, MCOLN3, LINC00960, TMEM203, FAM227B, TMEM125, KLHDC7B, ENSG00000252190, SCARNA21, FAT4, NEDD9, RNU1-5P, PBXIP1, FXR2, CCDC157, ENSG00000236164, AC119396.1, LINC00601, AC007953.1, PTK6, ENSG00000238164, IMPG1, SPEN-AS1, BHLHE40-AS1,
VDAC3, C11orf16, RN7SL284P, LOC105370969, GGN, MAP6D1, NIPSNAP3A, SLC4A8-AS1, STUM, GAS2, MARK2P10, AC108676.1, ZNF620, CFAP74, AL353593.1, IGSF11, ENSG00000236054, VWCE, TSPAN6, ENSG00000256167, USP12, CAMK4, RABGEF1, GCSAM, TRPA1,
MEIG1, SLC25A30, SEC16A, RFKP3, ENSG00000203706, KRTAP1-3, DPAGT1, ZNF607, RERG-AS1, ENSG00000269145, RNF121, TMEM38B, CSRNP1, LLPHP1, AP3M1, KIAA1586, POLR3H, AL135924.2, ENSG00000258707, ENSG00000188086, UNC79, GMNC, MRPL20, TET1, MYRIP,
ITM2A, TIE1, ENSG00000249255, RN7SK, AC018558.1, CNR1, SYT15, ENSG00000103832, SWI5, NDUFB4P8, BMERB1, AC105219.2, AQP2, UBE2E2-DT, ATXN2-AS, ENSG00000280163, ERC1, LOC105373888, TNNI3K, ENSG00000265313, ENSG00000279878, ALPK3, RPP25, UBIAD1, ATP11B,
CPNE4, AC015802.4, ELP6, EEF1AKMT3, GOLIM4, HLA-L, SAMTOR, PEDS1, ADCY7, UBE2Q2, CSRP2, PIK3R3, MOCOS, KTN1, BARX1, ENSG00000231466, AC026803.2, HORMAD1, MRPL22, TPD52L1, ZNF700, TBC1D1, ENSG00000248996, PITPNA, TRIM34,
TEPSIN, ENSG00000277035, BORCS8, ENSG00000220745, LINC03034, AC010336.3, ARHGAP42, ENSG00000234607, RNU1-7P, MATCAP1, MIR185, SMC2, RAP1B, RPS16P2, SLC10A3, ENSG00000267768, STRN3, CELF6, CCNI2, CRYZL2P-SEC16B, SLC66A2, EFHD1, ENSG00000259080, SPIDR, QTGAL,
SH3BGR, NDUFA12, HAUS4, WWC2, ZNF223, SCN1A, RBM39P1, BPI, ENSG00000283263, TMEM132B, OSCP1, AC068051.1, ENSG00000228572, PHPT1, AC009034.1, ENSG00000249572, TOX, AC020765.2, AP006623.1, ENSG00000270591, SEMA6B, DIPK2A, PAFAH1B2P2, MIR1228, DDX11L17,
TUT7, ENSG00000277542, TYW2, AMN, AL132655.2, KIF1B, GPSM1, SNORA14B, PPM1H, ADA, ENSG00000255145, HMG20A, ENSG00000148362, AC022113.1, AL031848.1, SNHG10, ENSG00000261002, ENSG00000234008, LOC105371762, CALM2, RBM10, ATP13A5, HIF1A-AS3, RPL23AP94, ENSG00000255136,
CACNA2D1, ETV5, ENSG00000213866, PLD2, HSPB2, BTF3L4, HEY2, PDK4, FABP3, KRT85, ARHGAP26, FERMT2, NPC1, TIMM9, RABEPK, SEPTIN8, ENSG00000279930, RNU4-26P, TMEM179, ENSG00000277072, AC254633.1, LINC01169, FAM131A, ENSG00000181097, B9D1,
TINAGL1, HOXC-AS1, AC244517.4, PATL2, ANKAR, MGST3, STARD9, RNU4ATAC3P, AC244517.11, ZZZ3, AC027682.6, SEZ6L2, WDR33, SCAMP5, LOC105371009, SPRING1, LARP4, RUVBL1, AL683813.1, FUZ, ZNF843, ITPRIP, ACVR1C, GPR18, AL451007.2,
ZNF556, AC125494.1, MIR3195, ZSCAN29, SNORD14A, LRATD1, LINC00426, TPGS2, H4C16, AC008736.2, GEMIN8, PPM1B, AC109992.2, CDKN2D, ENSG00000267303, KLHL3, TSNARE1, NRG2, ENSG00000237888, PI3, GNG2, ENSG00000270868, CLASRP, QSER1, ENSG00000254367,
HMGB3, TAB2, KIAA0753, AL121895.2, EME1, AL162171.1, ENSG00000214322, ENSG00000259983, AC145285.6, LINC00200, AP000355.1, SYCE1L, ENSG00000246596, RPL35A, ENSG00000259370, FAM174A, TICAM2, ENSG00000270504, AC136475.5, DDX50, RELL2, NUFIP1, MIR572, CHRNA1, ENSG00000241879,
WAC, QRSL1, ENSG00000200084, AL354707.1, ENSG00000251537, HIF1AN, RANBP2, PUM2, LINC01783, RASAL1, AC093677.2, EIPR1, AC138207.4, CNN2P6, MAGT1, DHCR7, LOC107985532, ENSG00000269954, AC012615.1, WASL-DT, AL121761.1, TTC28-AS1, EZR, MIR3128, ENSG00000273961,
RGS9, LINC02683, TULP4, TPK1, AC005323.2, PTH2, PGRMC2, LRRC20, PHB1, PABIR1, COL22A1, IL17B, NORAD, RNF187, ZNF134, ABCA17P, TMEM108, MTCO1P3, XKR4, ENSG00000250715, ENSG00000230098, ENSG00000253217, ENSG00000164393, SLC25A35, ACTR2,
NEURL1, SCGB3A1, RPS8P4, NECAB3, MANSC1, IL1R1, LINC02367, SNORD36A, AC009126.1, EPHA7, TMIGD3, RHCG, HDHD5-AS1, TRAM1L1, LOC124900312, ENSG00000182351, PEX5, RGS1, SETX, ITM2C, GOLGA7B-DT, ENSG00000223559, FGFBP3, CBX4, DRAM2,
CDH18-AS1, GPR89P, SAE1, CLTC, BLACE, ENSG00000257878, PSORS1C1, RN7SKP135, ENSG00000271340, ADIPOR1, NIPAL2, SNORD25, GMIP, ENSG00000249359, FIBCD1, TRAPPC4, INSR, PRM2, CD44-DT, FKBP9, ICA1, RANBP3-DT, LINC00254, C12orf75, ENSG00000250770,
LINC02179, ENSG00000266728, AC114489.1, CENPM, SET, PHF3, AL355482.1, METTL15, TARS1, KLHL38, DMAP1, WDR11, AC083841.2, CCT6P1, KHNYN, PARP11, SLC25A46, LINC00539, ENSG00000267599, ENSG00000258998, MIR5587, ENSG00000260608, ENSG00000270562, HEBP1, HES5,
VPS26B, ATXN10, L3MBTL4, ERLIN2, GAB1, AC018653.3, PECR, HSPA1L, AL512380.2, ENSG00000226900, NDUFAF5, CORO2B, FAR1, LOC124904631, KLHL18, EPS8L2, ENSG00000217801, SPDYE4, LCNL1, ENSG00000234811, USH1C, PRCP, ENSG00000247699, ENSG00000256103, H2AC21,
AKR1E2, AC005013.1, SNHG15, ENSG00000270177, CDONP1, GGT5, RASSF3-AS1, AC004771.4, PDE8A, ACOT11, CHEK2P2, PSMD5, PTGES3L, SHPK, PGM1, NOL11, ZNF157, EMP1, LINC00616, CEACAM21, ENSG00000223843, OSGIN2, PCDHGB7, TNK1, SPACA6,
ENSG00000279510, RASSF6, LOC101927687, PHF19, CNP, SOX2-OT, PCED1CP, GOT1, BHMT, TNRC6C-AS1, ZBTB40, ZNF541, CRHR2, LGI3, ENSG00000215909, SNORD15A, USP37, AC011510.1, GFER, ZNF460, GRAMD1C, ENSG00000150526, FHIP2A, HBEGF, MYO15B,
DYNLL1, GHRLOS, CLPX, ENSG00000213026, AL133387.1, ENSG00000248275, JARID2-AS1, FLACC1, FAM151B-DT, ENSG00000256377, SLC25A13, ENSG00000215572, DBNL, POP1, RHOF, MALAT1, ENSG00000235108, ENSG00000263366, ISG20, PNKD, PAM, ENSG00000228044, NUCB1, ENSG00000229389, PTH1R,
NCK2, KIAA1614, AL390066.1, NRIP1, DDX47, RBISP5, FAM181A, PSD2-AS1, PALS2, TEDC1, MAMLD1, TRPM2, TMEM79, ELP4, ENSG00000235120, PTPN22, AC026368.1, ENSG00000237728, LRP5, KCNAB2, VPS51P19, MATN1, ENSG00000225078, ZMAT1, MPHOSPH8,
RPL9P2, ACER1, ENSG00000276678, LINC01391, ZNF317, LRRC72, EIF4A1, GRIN3A, RNU6-554P, ARHGEF10L, TRIM4, ENSG00000249593, LINC00861, CYB5D1, THAP9-AS1, MTCP1, CD300LG, STK39, HSBP1L1, ENSG00000223495, ENSG00000227790, MLX, LCA5, UCHL1, EYA2-AS1,
ENSG00000277809, IGSF9, PCIF1, DNM3, HSPB9, AC004160.1, LAPTM4B, CMTM1, ENSG00000236278, RNF44, PCDH17, KCNMA1, LGALS8-AS1, GATA6, LINC00112, CAPN10, THAP5, RN7SL698P, FAM3A, EIF3J-DT, PPIG, ENSG00000272274, GZMM, U95743.1, PARP12,
MTA2, POLR3A, TNFRSF6B, ASS1P1, GPI, KRT73, CABLES1, NAE1, IFT81, ZNF713, RHPN1-AS1, LOC442427, SGIP1, LYSMD1, ENSG00000279025, GPN1, UTP25, PXDNL, HSPD1, MIR3675, THOP1, HIPK2, RNU4-40P, RPS18, HINT2,
POMZP3, GPX4, HP1BP3, LEPROT, RPL37, TMEM178B, NDE1, ENSG00000277444, DNAJB9, CALCA, JAKMIP1-DT, EVX1-AS, NAIF1, SLC7A2-IT1, ENSG00000272162, H1-10, TRIM21, ARAP3, GLOD4, ZC3H12C, GCATP1, ENSG00000274099, ENSG00000216364, BTD, PAK6-AS1,
RPL15P9, FLVCR1-DT, CTNNBIP1-AS1, ZNF428, ZNF84, AL161793.1, ARNT2, MAPK15, KIF11, ENSG00000283366, LPAR1, AL121988.1, ENSG00000213539, CHRM3, C8orf76, ZP1, ZDHHC1, ENSG00000257808, AL591848.3, ENSG00000241673, SULT1A2, NEFHP2, KIF2A, ENSG00000259531, SCARNA13,
PTPRD, ENSG00000197692, MSH5, XPO6, SNRPA, PLCXD1, ENSG00000224311, ENSG00000240875, LOC105375303, DNAJC5G, FAM8A1, NDUFB10, ZBTB5, INVS, LOC124900316, KDM6A, RNU6-405P, MIR3148, MIEN1, LINC02981, ENSG00000230021, ENSG00000232788, RSPH1, STAG2, ENSG00000262302,
CPNE2, PSAP, DRC7, DPY19L2P2, PHKB, GAPDHS, RPF1, LOC100420658, ENSG00000254244, OLA1, ENSG00000279161, ENSG00000230570, CYP4F44P, TIGD6, AC093734.1, ADGRA2, CTDP1, H2BC18, DAW1, AL359182.1, H3C8, LOC390251, MIR7973-1, RUMY1, FOXK1,
ING2-DT, NOLC1, ENSG00000258168, SKIC8, ZNF836, AL355297.2, GPR65, LINC00173, ZFAND2A-DT, DPP10, ENSG00000215380, SGK3, MATK, TBL1X, ENSG00000260403, SCAT1, ABRA, ENSG00000231770, LYPD3, SALL4, ENSG00000215154, ENSG00000272762, LRRC45, FAM90A1, ENSG00000179277,
AC006450.2, SEC61A2, TMBIM4, ENSG00000267278, AC010761.5, ENSG00000279133, RBM14, LGALS3, THG1L, AC074011.1, IL4I1, ENSG00000182625, SMURF1, MAGOH-DT, ARPC4, RBM28, EREG, LOC124900637, ENSG00000229703, ENSG00000249085, SNRPB2, ENSG00000279698, ALKBH7, IQCC, ZSWIM2,
ENSG00000244061, TMC5, SLF1, ERGIC3, CEP68, ZNF480, GDAP1, MSI2, ENSG00000254699, SLC17A9, ZFAND2B, TMEM214, CCT5, RN7SL263P, ZNF473, ST18, RPSAP28, RIMS4, SLC35D2, RAB3A, ENSG00000204352, CRYBA4, TMEM25, ENSG00000247199, ENSG00000267559,
ADPRS, TOX3, KRT18P4, RN7SL1, ZNF641, RHBG, CTSF, ENSG00000227589, AC013403.2, RGPD8, ENSG00000233529, ENSG00000231170, IKZF4, TIMELESS, ENSG00000237004, RALGAPA2, UNC5D, ENSG00000283563, MIR223HG, IGF2BP2-AS1, NEO1, RHOC, ENSG00000227036, AL160411.1, ENSG00000256378,
ELK4, ENSG00000271656, RPL31P60, SPON2, SSR1, PLPPR5, PA2G4, AC073314.1, ENSG00000280345, ATXN7L3, BABAM2, UBE2M, FBXW9, FANCG, DSP, GTF2IRD1, GTF2IRD2, AC069148.1, HAND2, MYBPC2, HYMAI, ENSG00000252200, C12orf60, TMLHE, CIART,
ENSG00000224040, ENSG00000255121, AL158151.2, HMMR, ENSG00000213438, ZMYM4, FOLH1, ENSG00000233514, MLF1-DT, METTL23, TIMM13, BLZF1, ENSG00000226523, EIF4E, ZMIZ2, AF106564.1, AC084824.5, AC126773.6, KLF17, BCL2L11, CARD11, IMPA1, NIFKP9, ANKRD55-AS1, TBXT,
ENSG00000178082, SLC9A7P1, CHEK1, ASIC2, ENSG00000275585, ENSG00000272502, PDE11A, MARCOL, ARMC7, TACO1, TEX13D, NUAK2, LOC101928188, AC008738.1, AL445490.1, B2M, CYSRT1, AC009686.2, MAN2A1, AP001267.2, MIR3907, MAP2K4P1, MCUB, CCDC9B, CCDC88C,
HNRNPUL1, PPP1R2, ZNF800, TKT, GABRB2, DAPK3, HSPA12A, AC005005.3, RBMX2, ZFP14, AC004908.2, MIR6068, ENSG00000219797, AP003559.1, PAPOLG, Z97353.2, ENSG00000224758, ST6GALNAC2, ENSG00000245694, BLTP3B-DT, CDYL-AS1, PRPS2, DOK4, ENSG00000279693, AC009955.3,
ENSG00000271180, ENSG00000224430, SIKE1, KYNU, GLIPR1, ENSG00000277611, SNHG11, LEFTY1, MTCL1, AL360181.1, LINC02432, RPL13AP19, ENSG00000275386, ZNF321P, HDDC3, RNA5SP277, LOC105371773, NOTCH3, INTS13, LOC100130602, PLTP, LENEP, LCA5L, MIR6812, LIX1L,
ZMYM2, NOTCH2P1, RN7SL260P, AGMO, SS18L1, DYNC2I2, SMAD2, CRAMP1, FP565171.1, LARP1B, H1-5, CSNK1A1P1, IL6-AS1, ZFPL1, CRIP3, DARS2, LURAP1, TNFSF13B, PUSL1, SYNC, AC015917.2, ARHGEF3, TTC5, SPATA4, FZD10,
AC006449.1, BCAS2, CEP70, TRG-AS1, INSYN2A, DDX43, ENSG00000258690, SYT14, RSPH4A, AC087362.1, MAMDC2-AS1, LINC00506, SMC4, SORBS2-AS1, ENSG00000258728, ENSG00000262560, MIR3180-5, ARHGAP29, ALG1, BBS2, ENSG00000232298, SVIP, ENSG00000224307, ENSG00000267432, ENSG00000261242,
ENSG00000234784, ANKRD17-DT, TRAF5, HOXD13, AP001189.5, AL359091.3, ADAT3, TMEM107, CA8, AC015660.3, GOLM1, ENSG00000258777, ENSG00000213786, GAREM1, MBD5, RAB4A, VRK3, PTPRD-AS1, TPRN, FAM76A, SNORA6, ENSG00000267299, ENSG00000225506, LYSMD4, BUB1B,
MOSPD3, ENSG00000260778, MBD1, AP001025.1, RNU1-38P, FZD6, RERE, LINC02901, RNU5F-1, ENSG00000228191, BNC1, MT-TM, AC134312.2, ABHD8, MECOM-AS1, PDCL, LRRC57, DOC2A, LOC105370947, NAA60, RN7SL862P, CXCL16, COL5A2, PIP5K1B, ENSG00000227123,
AL596244.1, GON4L, ARSI, BOLA2B, GAL3ST2, DVL2, AC084346.1, SQLE-DT, AP000692.2, RBM11, U47924.1, NOP2, SEMA3F, AC020978.4, SCFD1, SLC16A14P1, H1-8, ST6GAL2, RPL36A-HNRNPH2, ENSG00000248101, H2BC3, KCNG2, ENSG00000260411, AL162258.2, ZNF146
